Organism: Saccharomyces cerevisiae S288C
Source: Alliance of Genome Resources disease annotations
Evidence codes: IEA electronic annotation

Associated genes (2):
- MHT1 (S-adenosylmethionine-homocysteine S-methyltransferase MHT1): implicated via orthology, IEA based on MTR (Hsa)
- LAS17 (actin-binding protein LAS17): implicated via orthology, IEA based on Was (Mmu)

Disease: IgA glomerulonephritis
A glomerulonephritis characterized by build up of IgA antibody in the glomerulus.
Identifier: DOID:2986
Synonyms: Berger's disease; Berger's IgA or IgG nephropathy; Berger disease; Bergers Disease; focal glomerulonephritis; Glomerulonephritides, IGA
Parent terms: is a glomerulonephritis; is a autoimmune disease
